Organism: Saccharomyces cerevisiae S288C
Source: Gene Ontology annotations
Aspect: biological process
Evidence codes: IBA biological aspect of ancestor; IDA direct assay; IGI genetic interaction; RCA reviewed computational analysis

Genes annotated directly (4):
- GLY1 (threonine aldolase GLY1): involved in, IDA PMID:3086094; IBA
- ILV1 (threonine ammonia-lyase ILV1): involved in, IGI with CHA1 PMID:7042346
- CYS3 (cystathionine gamma-lyase CYS3): involved in, RCA
- CHA1: involved in, IGI with ILV1 PMID:7042346; IBA; RCA

GO term: L-threonine catabolic process
The chemical reactions and pathways resulting in the breakdown of L-threonine.
Identifier: GO:0006567
Synonyms: threonine breakdown; threonine catabolism; threonine degradation
Parent terms: is a L-threonine metabolic process; is a amino acid catabolic process; is a proteinogenic amino acid catabolic process
